Phenotype: normal DNA replication origin binding
Species: Schizosaccharomyces pombe
Database: PomBase single-locus phenotype annotations
Description: A molecular function phenotype in which occurrence of DNA binding at a replication origin by a gene product is normal (i.e. indistinguishable from wild type). The relevant gene product may be encoded by the mutated gene, or by a different gene.
Identifier: FYPO:0001094
Synonyms: normal origin binding
Parent terms: is a normal DNA binding

Genes whose perturbation gives this phenotype (2):
- abp2 (ARS-binding protein Abp2): abp2-R329K (amino_acid_mutation, Not assayed or wild type, gel electrophoresis) PMID:9488484
- psf1 (GINS complex subunit Psf1): psf1-HBD (fusion_or_chimera, Not assayed or wild type, Chromatin immunoprecipitation experiment) PMID:19109429
